glutathione synthase activity
Sus scrofa, Gene Ontology annotations

Catalysis of the reaction: L-gamma-glutamyl-L-cysteine + ATP + glycine = ADP + glutathione + 2 H+ + phosphate.

Identifier: GO:0004363
Parent terms: is a acid-amino acid ligase activity; is a non-ribosomal peptide synthetase activity
Aspect: molecular function
Evidence codes: IBA biological aspect of ancestor; IEA electronic annotation

Genes annotated directly (1):
- GSS (glutathione synthetase): enables, IEA; IBA
